Organism: Homo sapiens
Source: ChEA3 tissue library, all tissues
Content: genes co-expressed with the factor in samples of this tissue

Co-expressed genes (300):
PES1 PTBP1 KHSRP HNRNPL RPS17 CPSF7 PRPF19 ATXN2L LONP1 HDGF U2AF2 RPL12 SHMT2 EEF2 ZNF598 RPL7A ATF4P1 ATF4P2 EIF3B TRAV36DV7 BRD2 HIRA TRIM28 SESN2 SMG5
SZRD1 RPL41P1 DAZAP1 TAF15 SSRP1 ILF3 AARS1 KDM5C GARS1 ANP32CP YARS1 RAB35 UPF1 BAG6 ZNF768 HNRNPUL1 LMNB2 YBX1 CHERP AP3D1 MAZ SRF RPS9 SF1 BICRA
SMPD4 GATAD2A ATAD3A WDR5 SLC1A5 PRRC2A GCN1 EIF4H CARM1 PSMD3 RPL28 MTA1 CLUH SENP3 MOGS TRAF7 RPL23AP42 MAFG NACC1 STRN4 LRRC59 RP11-488C13.1 PRKCSH MYBBP1A VARS1
APH1A PABPC4 GANAB DHX37 TMEM259 RPS2 DDX54 ERF RP11-267M23.6 RPL4 SLC7A1 RP11-158N24.1 ZNF787 REPIN1 RP11-501C14.9 RANGAP1 RAD23B FBXL19 PHGDH SMARCD1 RPL29 SETD1A CCAR2 NOP9 FAM168B
PYCR1 NELFB RNF187 SEC61A1 YKT6 SRRT DCAF15 AHCY NFE2L1 ACIN1 EIF4G1 SREBF2 RP11-390F4.2 SPINDOC RNF40 RPSA POM121 IRAK1 SF3A2 TRAF4 INCENP RPL26 MEPCE SF3A1 RPS7
KLF16 CTDNEP1 EEF1G ETF1 MYBL2 RCC2 ZNF777 TRAP1 LMNB1 TRIB3 CD2BP2 HNRNPAB SLC39A7 RPL8 HNRNPUL2 MARS1 SUPT6H TCF3 PYGO2 PRPF8 MAPKAPK2 CMTR1 BAX ATXN7L3 POLRMT
CNOT3 DLST CAD PPP6R1 CDC37 MAP2K2 SUPT5H UBE2M AKT1S1 UBE2E1 RAC3 ZDHHC5 TAOK2 CSNK1E KIFC1 FBL ALYREF ZC3H7B CAPNS1 RCC1 DUS1L CDK16 MID1IP1 NME2 TOMM20
SYMPK GNB1 UBTF FBRS UBQLN4 PPP1R14B RPL22 E2F1 CSNK1G2 ZMYND19 FUS B4GALT2 RPS10 XPOT SMARCD2 CHD4 TKT RAVER1 MTA2 SND1 GSK3A KPNB1 SCAF1 MDC1 CHTF8
USP19 PTPA CDC25A THOP1 RPL14 SCRIB EIF3G ANAPC2 XAB2 ANKRD52 DVL1 CENPB NOP14 CLASRP NOC2L SLC3A2 SART1 SBF1 INPPL1 RPS2P5 SNRPA POLD1 FKBP4 PPP5C RPL10A
HCFC1 ENTR1 MICALL1 SNRNP70 RPS11 CIZ1 SEPTIN9 UBE2S PHB2 DDX11 MKNK2 PIP5K1A LARP1 ISOC2 HOMEZ KAT2A PBX2 MLLT1 EIF3C PPIF PCBP1 PYCR2 INTS1 NUP210 PRCC
PIM3 NUP153 PPAN-P2RY11 DHX38 PTPN23 RPL18 HDLBP SLC4A2 ZNF282 HNRNPA3 IMPDH2 RGP1 DDX39B PPAN AKT1 ELK1 NUP205 RPL36A LSM14B HSPA9 REXO1 CC2D1B ISY1-RAB43 DDX42 ASNS
ASXL1 CPSF1 MCM2 CCDC71 USF2 CHTF18 ILRUN DDB1 SRM SERBP1 USP5 NPM3 MRPL12 HYOU1 ATXN1L GNL1 IPO4 HASPIN DYNLL2 TPT1 INO80E ICMT ARFGAP1 PTGES2 TTLL12

Transcription factor: ATF4 (activating transcription factor 4)
